# LNZTA3WT4

Organism: Homo sapiens
Source: Harmonizome dataset COSMIC Cell Line Gene Mutation Profiles
Set type: cell line
Association: gene-cell line associations by mutation of gene in cell line
Measurement: gene mutation by data aggregation

disease: glioblastoma; p53 expression under tetracycline-induced promoter (Cell Line Ontology, CLO_0007371)

Genes (635):
ABCA1, ABCA12, ABCA8, ABCB9, ABCC1, ABCC11, ABCC3, ABCF2, ABI3, ABRA, ACAD8, ACRBP, ADAM19, ADAM22, ADAM28, ADAMTS19, ADAMTS20, ADAMTSL3, ADH6, ADIPOR2, ADRM1, AGXT2, AHCYL1, AHNAK2, AIRE,
AKAP9, ALDH2, ALX1, ANGPT1, ANKEF1, ANKS6, ANO2, ANXA3, AP1G1, AP5Z1, APC, APRT, ARHGEF18, ARHGEF3, ARHGEF5, ARPC1B, ART5, ASAP2, ASAP3, ASB3, ASCC2, ATG3, ATL3, ATP7B, ATPAF2,
ATRNL1, ATXN7L1, AXL, B3GALT1, BARHL2, BBS4, BBX, BIRC6, BMP3, BOD1L1, BRCA2, BRINP3, BTN3A3, BUD13, C1R, C3, CA1, CACNA1E, CACNA1G, CACNA1H, CACNA2D3, CALCB, CALD1, CAPRIN1, CASP5,
CBL, CCDC125, CCDC180, CCDC183, CCDC73, CCNB1IP1, CD6, CDH19, CDH23, CDH5, CEACAM3, CECR2, CELA2B, CEMIP, CEP192, CEP78, CERT1, CFH, CFTR, CHD2, CHIA, CHL1, CHRNA7, CHRNB2, CHRNG,
CHST9, CLEC11A, CLIC4, CLSTN2, CMPK1, CNTN2, CNTNAP3B, COL10A1, COL25A1, COL6A3, COL9A3, CPAP, CPO, CSDE1, CSF2RB, CSMD3, CTNND2, CUBN, CYFIP1, CYP2J2, CYP4B1, CYP7A1, DAAM2, DACH2, DBN1,
DCAF5, DDX47, DDX60, DEFB123, DENND4A, DENND5A, DGKI, DLEU1, DLG2, DMBT1, DMPK, DMRT1, DNA2, DNAH1, DNAH11, DNAH17, DNAH7, DNAH9, DNAJB11, DNM2, DNTT, DNTTIP2, DOK1, DRAM1, DRC3,
DRD4, DSP, DST, DTHD1, EEA1, EFCAB7, EFTUD2, ELAPOR2, ENO4, EP300, EPB41, EPG5, EPHB2, EPHB6, EPPIN, EPX, ERBB4, ERCC5, ESRRG, EXOC4, EYS, FAM135A, FAM169BP, FAM43A, FAP,
FARP1, FASTKD2, FAT1, FAT2, FBN3, FBXO36, FBXO8, FCRL2, FCRLA, FERMT3, FEZ1, FGD6, FLG2, FMN1, FOLH1, FREM1, FRMPD3, FSHR, FSIP2, FXYD3, GABPA, GADD45G, GALNT11, GBP1, GCC2,
GCNT2, GDF10, GLB1L3, GLI2, GLRA1, GON4L, GPATCH3, GPATCH8, GPHN, GPHRB, GPR180, GPR21, GPRC5D, GRB14, GRB7, GREB1, HECW1, HECW2, HERC2, HIVEP3, HLA-DQB1, HNF4G, HOOK1, HOXD13, HR,
HUNK, IFFO1, IFIH1, IFNA14, IFT88, IL12RB1, IL6R, INO80, INSRR, INTS2, INTS7, IPCEF1, IQGAP1, ITGAD, ITPA, ITPR3, ITPRID1, JAG1, JMJD1C, JOSD1, KANK2, KATNIP, KCNH4, KCNH6, KCNK6,
KCNN2, KCTD14, KDM2A, KDR, KEL, KIAA1143, KIAA1671, KIF1A, KIF20B, KIF21A, KIF3C, KIR3DL3, KL, KLF7, KLHL7, KLK1, KMT2E, KRTAP4-6, LAMB4, LATS1, LCA5, LDHAL6A, LEFTY2, LENG9, LGR6,
LHFPL4, LIG3, LINGO4, LLGL1, LOXHD1, LRBA, LRP1B, LRP5, LRRD1, LRRK2, LRRN4, LUC7L3, LY75, MAGEC1, MAN1A2, MAN2B1, MAP1A, MAP3K19, MARCHF4, MATN3, MBD6, MC5R, MIER2, MIER3, MKI67,
MKLN1, MOSPD2, MOV10L1, MRC2, MRPL36, MSTO1, MTHFD1L, MTREX, MUC12, MUC21, MUC4, MUC5AC, MUC5B, MXRA5, MYBBP1A, MYBL2, MYH1, MYH2, MYH8, MYLK3, MYO18B, MYO9A, MYO9B, NAE1, NAPSB,
NAV1, NBEAL2, NBPF4, NCF4, NCOA3, NEB, NEBL, NID1, NIPAL1, NIPBL, NLN, NLRP11, NLRX1, NNT, NOTCH2NLA, NOXRED1, NQO1, NR1I3, NT5C3B, NTNG1, OR10H5, OR10J1, OR10S1, OR1I1, OR1J2,
OR2AE1, OR2T2, OR2T3, OR2T34, OR4K1, OR4K13, OR4K2, OR51I1, OR51V1, OR52L1, OR5AS1, OR5C1, OR5K3, OR6M1, OR7D2, OR8S1, ORM2, OSMR, OTOG, P2RX1, PABPC1, PADI4, PAK5, PAPPA2, PARN,
PARP9, PAX6, PCDH20, PCDHGA6, PCLO, PCYT1A, PDCD4, PDIA2, PDZD2, PGAP6, PHKA1, PIBF1, PIK3C2A, PIM1, PIWIL1, PIWIL3, PKHD1, PLA2G4F, PLAT, PLCH1, PLEKHG4B, PLEKHO1, PLIN3, PLIN4, PLTP,
PLXNA3, PNLIPRP1, PNMA8B, PNPO, POFUT3, POLD4, POLR1B, POM121L2, POMT1, POTEC, POTEE, POU4F3, POU6F2, PPEF1, PPFIA2, PREX2, PRG4, PRKAG2, PRMT8, PROKR1, PRRC2A, PRRC2B, PSMD7, PTEN, PTGES3,
PTPN13, PTPN6, PTPN7, PTPRC, PTPRD, PTPRS, PTPRU, PTX4, PUS7L, PXDN, R3HCC1, RAB3IP, RAI2, RALGAPA2, RANGAP1, RAPGEF3, RASAL1, RASGRP3, RBL2, RBM24, RENBP, RERE, REV3L, RFX1, RGPD4,
RGS1, RHPN2, RIF1, RLBP1, RNASE12, RNASEL, ROGDI, RP1, RPAP1, RPL29P12, RPS12P22, RTL1, RTL9, RTN3, RUFY2, RXRG, SAMD9, SAMD9L, SANBR, SCML4, SCN2A, SCYL3, SEC16A, SEL1L, SELENOP,
SEMA3C, SEMA5B, SEMG1, SGO1, SGSM2, SGTA, SH3RF2, SHANK3, SHPRH, SIAH1, SKI, SLC12A5, SLC16A6, SLC17A1, SLC18A1, SLC1A2, SLC24A5, SLC28A2, SLC29A2, SLC2A10, SLC2A14, SLC2A7, SLC30A7, SLC31A1, SLC35F1,
SLC38A4, SLC44A1, SLC46A2, SLC4A7, SLC4A9, SLC5A9, SLC7A3, SLC9A2, SLCO4A1, SMAP1, SNAI2, SNAPIN, SND1, SNRPC, SNX31, SP100, SPAG1, SPAG4, SPEF2, SPEG, SPRED2, SPTB, SPTBN4, SPTBN5, SRD5A1,
SSH1, SSH2, STAG3, STON1, STON1-GTF2A1L, SUN1, SUN2, SUZ12, SYK, SYNE2, TAB1, TANC1, TDRD1, TDRD10, TEAD1, TENT4B, TFAP2B, TGFBR2, TGFBR3, TGM5, THSD7A, THSD7B, TMC3, TMEM132D, TMEM171,
TMEM200A, TMEM208, TMEM68, TMEM87A, TMEM94, TNN, TNRC6A, TOX2, TP53, TRAPPC8, TRHDE, TRHR, TRIM31, TRIML2, TRIO, TRPM1, TRPM2, TRPV3, TSFM, TSHZ3, TSPOAP1, TTC14, TTC21B, TTC23, TTC6,
TTLL9, TTN, TTPAL, TXLNA, TXNDC5, U2AF1L4, UBE2D4, UGT3A1, UGT3A2, UNC79, UPF2, URB1, URB2, USF1, USH1C, USP20, USP26, USP6, UTP20, UVSSA, VCL, VCP, VPS13B, VPS37B, VPS41,
VPS52, VPS72, WDFY3, WDR72, WFDC8, XIRP2, XKR4, YTHDC2, ZBTB44, ZDBF2, ZFAND3, ZFP37, ZKSCAN2, ZKSCAN4, ZMIZ1, ZNF112, ZNF208, ZNF257, ZNF28, ZNF334, ZNF341, ZNF43, ZNF44, ZNF521, ZNF546,
ZNF555, ZNF676, ZNF678, ZNF699, ZNF804A, ZNF841, ZNF852, ZNF862, ZRANB3, ZSCAN12
